microRNA set: Phc3
Species: Mus musculus
Database: miEAA, miRTarBase mature

microRNAs (12):
- mmu-miR-96-5p
- mmu-miR-3069-5p
- mmu-miR-34a-5p
- mmu-miR-34b-5p
- mmu-miR-568
- mmu-miR-3065-5p
- mmu-miR-182-5p
- mmu-miR-449a-5p
- mmu-miR-449c-5p
- mmu-miR-449b
- mmu-miR-34c-5p
- mmu-miR-5134-5p
